Organism: Homo sapiens
Source: ChEA3, Enrichr query co-occurrence library
Content: the 300 genes that most often appear with the factor in gene lists submitted for enrichment analysis

Co-occurring genes (299):
ELF3, LCN2, BHLHE40, FZR1, AURKB, HOOK2, EPCAM, KRT19, CXCL10, NCOA3, EGR1, TINAGL1, CSTB, SLPI, LAMB3, KLF5, SOX9, GJB2, HOOK1, ATP1B1, LAMC2, MPZL2, DSC3, DSP, SLC7A11,
GDF15, THBS1, FOS, CD44, CLDN4, DDR2, MAL2, KRT18, FXYD3, PXDN, CLDN7, REXO2, KRT7, GRHL2, CLDN1, PTP4A3, KRT8, CDKN1A, LAD1, DLEC1, EMP1, CA2, ST14, IRF6, TACSTD2,
IER3, TMEM45B, ESRP1, AGR2, KLF4, TM4SF1, ALDH1A3, C3, RAB25, ATF3, IGFBP3, GPRC5A, PTGS2, NDRG1, CNTN1, PRDM1, EDN1, DDIT4, TSPAN1, CD24, CHEK2, PERP, S100A11P1, SDC4, RGS2,
IL1RN, CPA4, TNC, ITGA2, SPINT1, CXXC1, CYP1B1, CCND1, S100A9, ID1, ANXA1, TMPRSS4, PDZK1IP1, PROM1, MLF2, DUSP6, NUPR1, PCDHB16, SERPINE1, LRIG1, TGM2, S100A8, LGALS3, JUN, BIRC3,
CCL2, SERPINB8, PMEPA1, TSPAN8, CCN2, ANXA3, CDCP1, RBM47, SCNN1A, PRKCSH, ADGRG1, MUC1, FOXQ1, AREG, CD9, DUSP4, IL1B, GPNMB, SGK1, TNFSF10, TXNIP, NFIB, CELSR1, FGFBP1, KRT23,
ITGB4, JUP, GPX2, GATD3, PAEP, VSIG2, SPINT2, BTG2, FN1, AQP3, PHLDA1, TGFBI, CLU, MYC, NFKBIZ, FOXA1, FABP5P1, ERRFI1, CCL20, GALNT3, FGFR2, CXCL1, EPAS1, MRTFA, ITGB8,
ITGA6, ERBB3, SLC2A1, ITGB6, TMPRSS2, PRNP, EGLN3, F2RL1, BLNK, CLDN3, EPHA2, TNFRSF21, LGALS3BP, PRSS8, CXADR, CCN1, PPARG, ANK3, DHRS3, MYOF, JUNB, SEMA3C, STEAP4, ANO1, COL1A1,
DSG2, IGFBP5, TGFA, SERPINB5, ABCC3, VCAN, STAT1, MAFB, JAG1, PPL, FMO4, HPGD, SULF2, LMO7, ATP8B1, FERMT1, SORL1, FLNB, KLF6, RAB27B, MGLL, MKI67, TNFAIP3, TIMP3, WNT5A,
GATA3, DPP4, NIBAN1, MLPH, PTPRF, ADM, AHNAK, GJA1, KRT80, CD36, KRT17, ABLIM1, CTSC, KRT15, MYB, TFCP2L1, S100A6, GBP2, MT2A, ETS2, FHL2, CXCL2, ANXA2, PLK2, CRABP2,
LOXL2, NT5E, CEBPD, DUSP12, CEACAM1, LIPH, PLPPR3, CP, DUSP5, SERPINE2, KCNK1, WWC1, ICAM1, CD55, FOSL2, GPX3, MACC1, SOX4, PRSS23, ARID5B, PBX1, LGALS13, ZFP36L1, PLAU, TSPAN13,
CD74, NFIA, SDC1, CGN, FGFR1, ID2, GRHL3, EREG, BMP2, PLAUR, SLC7A5, RRM2, MME, NEBL, SELENOP, BCL6, SLC12A2, AKR1B10, PDK4, MYO5B, SHROOM3, MGST1, MMP7, TNFAIP2, GSN,
PCDH7, RNF128, KIAA1217, CXCL8, WFDC2, RUNX1, IFI27, VIM, G0S2, KYNU, MELTF, PLAT, VEGFA, SERPINB2, ASS1, NR4A2, LIF, ALCAM, MET, CTSH, IFIT3, ENC1, S100A4, PAPSS2

Transcription factor: EHF (ETS homologous factor)
